Organism: Xenopus laevis
Source: Gene Ontology annotations
Aspect: biological process
Evidence codes: ISS sequence or structural similarity

Genes annotated directly (1):
- ctnna2.L (catenin alpha 2 L homeolog): acts upstream of or within, ISS

GO term: brain morphogenesis
The process in which the anatomical structures of the brain are generated and organized. The brain is one of the two components of the central nervous system and is the center of thought and emotion. It is responsible for the coordination and control of bodily activities and the interpretation of information from the senses (sight, hearing, smell, etc.).
Identifier: GO:0048854
Parent terms: is a animal organ morphogenesis; part of brain development
